hydroxymethylbilane synthase activity
Mus musculus, Gene Ontology annotations

Catalysis of the reaction: H2O + 4 porphobilinogen = hydroxymethylbilane + 4 NH4.

Identifier: GO:0004418
Parent terms: is a transferase activity, transferring alkyl or aryl (other than methyl) groups
Aspect: molecular function
Evidence codes: IBA biological aspect of ancestor; IDA direct assay; IEA electronic annotation; ISO sequence orthology; ISS sequence or structural similarity

Genes annotated directly (1):
- Hmbs (hydroxymethylbilane synthase): enables, IDA PMID:6930671; IEA; ISS; IBA; 1 more
